Organism: Gallus gallus
Source: Gene Ontology annotations
Aspect: molecular function
Evidence codes: IBA biological aspect of ancestor; IEA electronic annotation; ISS sequence or structural similarity

Genes annotated directly (9):
- CUL4B (cullin 4B): contributes to, IEA
- ERCC4 (ERCC excision repair 4, endonuclease catalytic subunit): enables, IBA; IEA
- DDB2 (damage specific DNA binding protein 2): contributes to, IBA | enables, IEA
- XPA (XPA, DNA damage recognition and repair factor): enables, IEA; IBA
- DDB1 (damage specific DNA binding protein 1): contributes to, IEA
- PARP1 (poly(ADP-ribose) polymerase 1): enables, IEA; ISS
- RPA1 (replication protein A1): enables, IBA; IEA; ISS
- RBBP8 (RB binding protein 8, endonuclease): enables, IBA; IEA
- NBN (nibrin): enables, IBA; IEA

Genes annotated directly: enables, IEA (27):
CRY2, XRCC6, POLK, MSH6, RPA2, OGG1, CREBBP, NTHL1, H2AX, EP300, XRCC5, TP53BP1, UNG, XPC, NEIL2, REV1, RAD23B, POLH, MSH2, RAD23A, SDE2, XNDC1N, POLD1, APTX, PCNA,
HMGB2, NEIL3

Genes annotated directly: enables, IBA (5):
BRCA1 DCLRE1A DCLRE1B DCLRE1C SMC6

Further genes annotated to more specific terms (6):
- POT1 (protection of telomeres 1)
- MUTYH (mutY DNA glycosylase)
- WRN (Werner syndrome RecQ like helicase)
- LOC101748706 (ATP-dependent DNA helicase Q4-like)
- BLM (Bloom syndrome RecQ like helicase)
- HMCES (5-hydroxymethylcytosine binding, ES cell specific)

GO term: damaged DNA binding
Binding to damaged DNA.
Identifier: GO:0003684
Parent terms: is a DNA binding
Child terms with annotated genes: oxidized DNA binding (8); DNA-(abasic site) binding (1); single-strand break-containing DNA binding (2)
